# ACUCACA

Organism: Rattus norvegicus
Source: miEAA, miRBase Seed family mature

microRNAs (1):
rno-miR-742-5p
